Organism: Xenopus laevis
Source: Alliance of Genome Resources disease annotations
Evidence codes: IEA electronic annotation

Associated genes (22):
- cat.2.L (catalase, gene 2 L homeolog): marker via orthology, IEA based on CAT (Hsa)
- cat.2.S (catalase, gene 2 S homeolog): marker via orthology, IEA based on CAT (Hsa)
- cat.3.L (catalase, gene 3 L homeolog): marker via orthology, IEA based on CAT (Hsa)
- cat.3.S (catalase, gene 3 S homeolog): marker via orthology, IEA based on CAT (Hsa)
- cat.L (catalase, gene 1 L homeolog): marker via orthology, IEA based on CAT (Hsa)
- col1a1.L (collagen, type I, alpha 1 L homeolog): implicated via orthology, IEA based on COL1A1 (Hsa)
- col1a1.S (collagen, type I, alpha 1 S homeolog): implicated via orthology, IEA based on COL1A1 (Hsa)
- foxp3.L (forkhead box P3 L homeolog): marker via orthology, IEA based on FOXP3 (Hsa)
- foxp3.S (forkhead box P3 S homeolog): marker via orthology, IEA based on FOXP3 (Hsa)
- il10.L (interleukin 10 L homeolog): marker via orthology, IEA based on IL10 (Hsa)
- il10.S (interleukin 10 S homeolog): marker via orthology, IEA based on IL10 (Hsa)
- lta.L (lymphotoxin alpha L homeolog): implicated via orthology, IEA based on LTA (Hsa)
- lta.S (lymphotoxin alpha S homeolog): implicated via orthology, IEA based on LTA (Hsa)
- mmp2.S (matrix metallopeptidase 2 S homeolog): marker via orthology, IEA based on MMP2 (Hsa)
- slc11a1.L (solute carrier family 11 member 1 L homeolog): implicated via orthology, IEA based on SLC11A1 (Hsa)
- sod1.L (superoxide dismutase 1 L homeolog): marker via orthology, IEA based on SOD1 (Hsa)
- sod1.S (superoxide dismutase 1 S homeolog): marker via orthology, IEA based on SOD1 (Hsa)
- tlr2.L (toll like receptor 2 L homeolog): marker via orthology, IEA based on TLR2 (Hsa)
- tlr2.S (toll like receptor 2 S homeolog): marker via orthology, IEA based on TLR2 (Hsa)
- tlr9.L (toll like receptor 9 L homeolog): marker via orthology, IEA based on TLR9 (Hsa)
- tnf.L (tumor necrosis factor L homeolog): implicated via orthology, IEA based on TNF (Hsa)
- tnf.S (tumor necrosis factor S homeolog): implicated via orthology, IEA based on TNF (Hsa)

Disease: cutaneous leishmaniasis
A leishmaniasis that involves skin infection caused by Leishmania species, resulting in one or more cutaneous lesions.
Identifier: DOID:9111
Synonyms: American Leishmaniasis; Asian desert cutaneous leishmaniasis; Cutaneous Leishmaniases; leproid leishmaniasis; New World Leishmaniasis; Old World Leishmaniasis
Parent terms: is a leishmaniasis
Child terms with annotated genes: mucocutaneous leishmaniasis (4)
